Organism: Mus musculus
Source: Enrichr library MGI Mammalian Phenotype Level 4 2024
Set type: genes associated with a phenotype
Resource: http://www.informatics.jax.org/

Genes (112):
Drc2, Trpv1, Nlrp6, Epha2, Flcn, Mir34a, Usp24, Folr1, Fam3d, Ncoa3, Lpar6, Cat, Ttll3, Bcl2l14, Ranbp2, Retnlb, Cep57, Cyld, Acot12, Atg4c, Yap1, Ppargc1a, Cav1, Chek2, Chfr,
Sf1, Gpa33, Tgfbr2, Cul9, Cab39l, Mapk8, Pparg, Ercc2, Bub1, Trp73, Trp53inp1, Stk11, Chordc1, MIR203A, Slc7a11, Paqr3, Lox, THUMPD3-AS1, Gast, Irf1, Foxm1, Ahr, Ifnar2, Mxi1, Map3k8,
Fhit, Errfi1, Cd226, Rhob, Clspn, Il12a, Rae1, Rnf20, Il22, Ip6k2, Plcl1, Cebpa, Anp32b, B3gnt6, Ptprt, Tsc1, Ppp2r1a, Trp53, Ppp2r5a, Ceacam1, Habp4, Pms2, Cdkn1b, Prkch, Ifnar1,
Stk38, Cygb, Bub1b, Ppard, Vhl, Tgfbi, Cuedc2, Hint1, Nfe2l2, Cdkn2a, Klf14, Adamts18, Nit1, Ltf, Uaca, Ski, Wwox, Dusp5, Mir139, Cdkn1a, Aldh2, Map3k6, Klf10, Bub3, Bap1,
Tnfsf10, Mif, Egr1, Xpa, Msh2, Skil, Hpcal1, Apc, Thbs2, Rassf1, Ralgapa2, Akr1b10

Gene set: Increased Incidence Of Tumors By Chemical Induction MP:0004499
